Organism: Rattus norvegicus
Source: NCI-Nature Pathway Interaction Database, Enrichment Map gene sets
Note: members projected from human orthologs

Genes (13):
- Mapk14 (mitogen activated protein kinase 14)
- Pik3r1 (phosphoinositide-3-kinase regulatory subunit 1)
- Nfkb1 (nuclear factor kappa B subunit 1)
- Ikbkb (inhibitor of nuclear factor kappa B kinase subunit beta)
- Rela (RELA proto-oncogene, NF-kB subunit)
- Arrb2 (arrestin, beta 2)
- Rel (REL proto-oncogene, NF-kB subunit)
- Nfkbia (NFKB inhibitor alpha)
- Src (SRC proto-oncogene, non-receptor tyrosine kinase)
- Lck (LCK proto-oncogene, Src family tyrosine kinase)
- Btrc (beta-transducin repeat containing E3 ubiquitin protein ligase)
- Syk (spleen associated tyrosine kinase)
- Bcl3 (BCL3, transcription coactivator)

Pathway: Atypical NF-kappaB pathway
